Organism: Caenorhabditis elegans
Source: WormEnrichr library GO Biological Process AutoRIF Predicted zscore
Set type: genes predicted for the term from their co-expression with genes already linked to it

Genes (200):
pri-1, nop-1, isw-1, lin-54, D2030.8, plk-1, npp-6, cyb-1, mcm-10, rae-1, sin-3, div-1, unc-59, pcmd-1, C01G6.3, htz-1, Y119C1A.1, swsn-7, snpc-4, let-418, mcd-1, panl-3, hcf-1, swsn-6, pqn-59,
cdl-1, gon-4, mes-4, aspm-1, emb-5, eri-1, mre-11, set-24, mip-2, nasp-2, npp-5, set-21, ctr-9, F59E12.1, pole-1, ced-9, mtr-4, ppm-1.D, athp-2, ndc-80, mei-1, C08F8.3, pbrm-1, cyk-4, smc-5,
teg-4, capg-1, dnj-23, gldr-2, dscc-1, nfi-1, bltp-2, rod-1, C50F2.2, ssup-72, pola-1, dcr-1, pcn-1, mcm-4, mcm-7, scc-1, hcp-6, nyn-2, ani-1, ergo-1, sgo-1, ulp-2, C49F5.6, orc-4, ctf-4,
rgr-1, drsh-1, jmjd-2, wapl-1, cfp-1, brc-1, dpl-1, gei-6, dpff-1, dom-3, wdr-5.1, apc-1, asd-1, lex-1, pold-2, cfim-2, brf-1, swsn-2.2, rif-1.1, lin-35, rpa-2, ced-4, ythc-2, bmk-1, zen-4,
mbtr-1, rad-54.L2, lin-65, phf-10, F12F6.1, mis-12, dsh-2, bub-3, npp-10, jhdm-1, ubr-5, mcm-2, attf-2, xpo-1, mrg-1, nrd-1, hcp-1, hsr-9, sna-2, apc-17, pqe-1, spr-5, swsn-4, act-2, lin-53,
Y77E11A.7, ccep-97, tba-1, ints-7, scc-3, rpb-3, prp-8, F57C9.4, him-17, dcap-2, efl-1, top-2, fzy-1, rnr-1, npp-3, hrpk-2, cdk-1, ska-1, npp-21, npp-8, smgl-2, B0205.1, capg-2, trr-1, dog-1,
mcm-3, crn-1, rad-51, rfc-3, T07F8.4, ztf-8, lsd-1, cec-5, apr-1, spt-16, dpy-28, cdc-5L, pig-1, him-1, F10E9.3, rtfo-1, citk-2, T19H12.2, mes-3, K08F9.4, ran-1, skp-1, trcs-2, fcd-2, dnsn-1,
icp-1, sftb-1, sur-2, kle-2, smc-4, C50B6.3, F54D5.5, sup-17, smc-3, tam-1, atm-1, hira-1, citk-1, sdc-1, gsox-1, tim-1, hel-1, smrd-1, spdl-1, set-5, sumv-1, lem-4, lag-1, aap-1, hrpf-2

Gene list: chromatin silencing by small RNA (GO:0031048)
